microRNA set: CTD-2292M16.2
Species: Homo sapiens
Database: miEAA, NPInter mature

microRNAs (1):
hsa-miR-106a-3p
